# laryngeal disease

Organism: Rattus norvegicus
Source: Alliance of Genome Resources disease annotations
Evidence codes: IEA electronic annotation

Pathological processes involving any part of the LARYNX which coordinates many functions such as voice production, breathing, swallowing, and coughing.

Associated genes (12):
- Dsg3 (desmoglein 3): implicated via orthology, IEA based on DSG3 (Hsa)
- Egfr (epidermal growth factor receptor): marker via orthology, IEA based on EGFR (Hsa)
- Ercc1 (ERCC excision repair 1, endonuclease non-catalytic subunit): implicated via orthology, IEA based on ERCC1 (Hsa)
- Gstp1 (glutathione S-transferase pi 1): marker via orthology, IEA based on GSTP1 (Hsa)
- Mir10a (microRNA 10a): marker via orthology, IEA based on MIR10A (Hsa)
- Mir34c (microRNA 34c): marker via orthology, IEA based on MIR34C (Hsa)
- Mmp9 (matrix metallopeptidase 9): marker via orthology, IEA based on MMP9 (Hsa)
- Nat1 (N-acetyltransferase 1): implicated via orthology, IEA based on NAT1 (Hsa)
- Nat2 (N-acetyltransferase 2): implicated via orthology, IEA based on NAT1 (Hsa)
- Nat3 (N-acetyltransferase 3): implicated via orthology, IEA based on NAT1 (Hsa)
- Ptgs2 (prostaglandin-endoperoxide synthase 2): marker via orthology, IEA based on PTGS2 (Hsa)
- Spp1 (secreted phosphoprotein 1): implicated via orthology, IEA based on SPP1 (Hsa)

Further genes annotated to more specific terms (42):
- Xrcc1 (X-ray repair cross complementing 1)
- Traf6 (TNF receptor associated factor 6)
- Mlh1 (mutL homolog 1)
- Cdc73 (cell division cycle 73)
- Gstm5 (glutathione S-transferase, mu 5)
- Tubb4a (tubulin, beta 4A class IVa)
- Xdh (xanthine dehydrogenase)
- Wrap53 (WD repeat containing, antisense to TP53)
- Gstm1 (glutathione S-transferase mu 1)
- Ecm1 (extracellular matrix protein 1)
- Cxcl12 (C-X-C motif chemokine ligand 12)
- Cxcr4 (C-X-C motif chemokine receptor 4)
- Gpx1 (glutathione peroxidase 1)
- Mir31 (microRNA 31)
- Cdkn1a (cyclin-dependent kinase inhibitor 1A)
- Rela (RELA proto-oncogene, NF-kB subunit)
- Foxl2 (forkhead box L2)
- Gstm2 (glutathione S-transferase mu 2)
- Ercc6 (ERCC excision repair 6, chromatin remodeling factor)
- Gdap1 (ganglioside-induced differentiation-associated-protein 1)
- Ercc5 (ERCC excision repair 5, endonuclease)
- Socs1 (suppressor of cytokine signaling 1)
- Msh2 (mutS homolog 2)
- Slc29a3 (solute carrier family 29 member 3)
- Cttn (cortactin)
- Cat (catalase)
- Slc5a7 (solute carrier family 5 member 7)
- Map2k4 (mitogen activated protein kinase kinase 4)
- Ubr5 (ubiquitin protein ligase E3 component n-recognin 5)
- Kmt2c (lysine methyltransferase 2C)
- Ada (adenosine deaminase)
- Erbb3 (erb-b2 receptor tyrosine kinase 3)
- Erbb4 (erb-b2 receptor tyrosine kinase 4)
- Ptger2 (prostaglandin E receptor 2)
- Matr3 (matrin 3)
- Ackr3 (atypical chemokine receptor 3)
- Mmp2 (matrix metallopeptidase 2)
- Erbb2 (erb-b2 receptor tyrosine kinase 2)
- Plcg1 (phospholipase C, gamma 1)
- Mir136 (microRNA 136)
- Nod2 (nucleotide-binding oligomerization domain containing 2)
- Vegfa (vascular endothelial growth factor A)

Identifier: DOID:786
Synonyms: laryngeal diseases; larynx disease; larynx diseases
Parent terms: is a Otorhinolaryngologic Diseases; is a upper respiratory tract disease
Child terms with annotated genes: amyotrophic lateral sclerosis type 21 (1); Vocal Cord Paralysis (2); Laryngeal Neoplasms (40); Voice Disorders (3)
